# Irf2bpl

Organism: Mus musculus
Source: miEAA, NPInter mature

microRNAs (4):
- mmu-miR-499-5p
- mmu-miR-682
- mmu-miR-129-2-3p
- mmu-miR-494-3p
